Organism: Homo sapiens
Source: Human Phenotype Ontology gene annotations

Genes with this phenotype in their diseases (4):
- CNBP (CCHC-type zinc finger nucleic acid binding protein): myotonic dystrophy type 2 (OMIM:602668, 1/1)
- MT-TE (mitochondrially encoded tRNA glutamic acid): Myopathy and diabetes mellitus (ORPHA:2596, occasional)
- NEB (nebulin): Autosomal recessive distal nebulin myopathy (ORPHA:399103, frequent); nemaline myopathy 2 (OMIM:256030, 1/7)
- RYR1 (ryanodine receptor 1): Congenital multicore myopathy with external ophthalmoplegia (ORPHA:98905, occasional)

Phenotype: Sternocleidomastoid amyotrophy
Wasting of the sternocleidomastoid muscle, the muscle in the anterior part of the neck that acts to flex and rotate the head.
Identifier: HP:0012036
Parent terms: is a Skeletal muscle atrophy
